# activation of cysteine-type endopeptidase activity involved in apoptotic signaling pathway

Organism: Homo sapiens
Source: miEAA, miRPathDB GO Biological process mature

microRNAs (1):
hsa-miR-34a-5p
